Organism: Homo sapiens
Source: DrugCentral

Targets (8):
- GDA (guanine deaminase): pKi 4.99; enzyme
- KCNH2 (potassium voltage-gated channel subfamily H member 2): pIC50 5.31; ion channel
- ADORA2B (adenosine A2b receptor): antagonist; mechanism of action; pKi 4.77; gpcr
- PIK3CD (phosphatidylinositol-4,5-bisphosphate 3-kinase catalytic subunit delta): pIC50 4.12; kinase
- ACHE (acetylcholinesterase (Yt blood group)): pIC50 5.14; enzyme
- ADORA1 (adenosine A1 receptor): antagonist; mechanism of action; pKi 4.97; gpcr
- ADORA3 (adenosine A3 receptor): antagonist; pKi 4.33; gpcr
- ADORA2A (adenosine A2a receptor): antagonist; mechanism of action; pKi 5.61; gpcr

Compound: caffeine
